GO term: forebrain development
Species: Mus musculus
Database: Gene Ontology annotations
Description: The process whose specific outcome is the progression of the forebrain over time, from its formation to the mature structure. The forebrain is the anterior of the three primary divisions of the developing chordate brain or the corresponding part of the adult brain (in vertebrates, includes especially the cerebral hemispheres, the thalamus, and the hypothalamus and especially in higher vertebrates is the main control center for sensory and associative information processing, visceral functions, and voluntary motor functions).
Identifier: GO:0030900
Synonyms: prosencephalon development
Parent terms: is a animal gross anatomical part developmental process; part of brain development
Child terms with annotated genes: diencephalon development (86); telencephalon development (334); limbic system development (141); cell proliferation in forebrain (40); forebrain regionalization (27); forebrain generation of neurons (91); forebrain cell migration (77); forebrain astrocyte differentiation (2); forebrain morphogenesis (18)
Aspect: biological process
Further genes annotated only to more specific terms: 384
Evidence codes: IBA biological aspect of ancestor; IDA direct assay; IEA electronic annotation; IGI genetic interaction; IMP mutant phenotype; ISO sequence orthology

Genes annotated directly (90):
- Fyn (Fyn proto-oncogene, Src family tyrosine kinase): acts upstream of or within, IMP (results in development of cortical layer II) PMID:15073522; IMP (results in development of cortical layer III) PMID:15073522; IGI with Src (results in development of cerebral cortex) PMID:16162939
- Smarca4 (SWI/SNF related, matrix associated, actin dependent regulator of chromatin, subfamily a, member 4): acts upstream of or within, IMP (results in development of cerebral cortex) PMID:16330018
- Dclk1 (doublecortin-like kinase 1): acts upstream of or within, IMP (results in development of corpus callosum) PMID:16387639
- Sox1 (SRY (sex determining region Y)-box 1): acts upstream of or within, IMP (results in development of corpus striatum) PMID:15882093
- Aplp2 (amyloid beta precursor-like protein 2): acts upstream of or within, IGI with Aplp1, App (results in development of cerebral cortex) PMID:15385965; IGI with App (results in development of sternomastoid) PMID:15689559
- Atrx (ATRX, chromatin remodeler): acts upstream of or within, IMP (results in development of cerebral cortex marginal layer) PMID:15668733
- Numbl (numb-like): acts upstream of or within, IMP PMID:14687546
- Dync2h1 (dynein cytoplasmic 2 heavy chain 1): acts upstream of or within, IMP (results in development of forebrain) PMID:16229832
- Tyrobp (TYRO protein tyrosine kinase binding protein): involved in, IDA (occurs in hippocampal formation; occurs in microglial cell) PMID:18685038
- Numb (NUMB endocytic adaptor protein): acts upstream of or within, IMP PMID:14687546
- Src (src proto-oncogene, non-receptor tyrosine kinase): acts upstream of or within, IGI with Fyn (results in development of cerebral cortex) PMID:16162939
- Foxg1 (forkhead box G1): acts upstream of or within, IMP (results in development of telencephalon ventricular layer) PMID:12151532; IMP PMID:14566948; IMP (results in development of cerebral cortex) PMID:14704420; IMP (results in development of cerebral cortex ventricular layer) PMID:7605629
- Psen1 (presenilin 1): acts upstream of or within, IGI with Psen2 PMID:15148382
- Reln (reelin): acts upstream of or within, IMP PMID:17694053
- Zic5 (zinc finger protein of the cerebellum 5): acts upstream of or within, IMP (results in development of diencephalon floor plate) PMID:15736266; IMP (results in development of choroid invagination) PMID:15736266
- Pax4 (paired box 4): involved in, IBA
- Draxin (dorsal inhibitory axon guidance protein): involved in, IMP PMID:19150847; IBA; IEA
- Sox2 (SRY (sex determining region Y)-box 2): involved in, IBA; IEA
- Mecom (MDS1 and EVI1 complex locus): acts upstream of or within, IMP (results in development of forebrain) PMID:17029558
- Pax6 (paired box 6): acts upstream of or within, IMP (results in development of forebrain) PMID:15514979; IMP (results in development of cerebral cortex) PMID:15548580; IMP (results in development of cerebral cortex ventricular layer) PMID:15758185; IMP (results in development of amygdala) PMID:15758185 | involved in, IBA
- Ndst1 (N-deacetylase/N-sulfotransferase (heparan glucosaminyl) 1): acts upstream of or within, IGI with Shh (results in development of forebrain) PMID:16020517; IMP (results in development of diencephalon) PMID:16020517; IMP (results in development of telencephalon) PMID:16020517
- Mapk8ip3 (mitogen-activated protein kinase 8 interacting protein 3): acts upstream of or within, IMP (results in development of telencephalon) PMID:12897243; IMP (results in development of thalamus) PMID:15572149; IMP (results in development of cerebral cortex) PMID:15572149; IMP (results in development of hippocampus) PMID:15572149
- Lrp6 (low density lipoprotein receptor-related protein 6): acts upstream of or within, IMP (results in development of future forebrain) PMID:15384171
- Pou3f1 (POU domain, class 3, transcription factor 1): acts upstream of or within, IMP (results in development of embryo) PMID:19527706
- E2f1 (E2F transcription factor 1): acts upstream of or within, IMP (results in development of cerebral cortex) PMID:15525772
- Nfix (nuclear factor I/X): acts upstream of or within, IMP PMID:30503862
- Stil (Scl/Tal1 interrupting locus): acts upstream of or within, IMP (results in development of future prosencephalon) PMID:10385121
- Sox3 (SRY (sex determining region Y)-box 3): acts upstream of or within, IMP (results in development of hypothalamus) PMID:14981518
- Rfx4 (regulatory factor X, 4 (influences HLA class II expression)): acts upstream of or within, IMP (results in development of diencephalon roof plate) PMID:12925582
- Notch3 (notch 3): acts upstream of or within, IGI with Notch1 (results in development of corpus striatum) PMID:16120638
- Nde1 (nudE neurodevelopment protein 1): acts upstream of or within, IMP (results in development of cerebral cortex ventricular layer) PMID:15473967
- Emx2 (empty spiracles homeobox 2): acts upstream of or within, IMP (results in development of cerebral cortex) PMID:15294144; IGI with Emx1 (results in development of thalamus) PMID:15917450; IGI with Emx1 (results in development of cerebral cortex) PMID:15917450; IGI with Emx1 (results in development of lateral ventricle choroid plexus) PMID:15917450; 3 more
- Hhex (hematopoietically expressed homeobox): acts upstream of or within, IMP PMID:10804184; IMP (results in development of prosencephalon) PMID:11291863; IMP (results in development of forebrain) PMID:15459110
- Hesx1 (homeobox gene expressed in ES cells): acts upstream of or within, IMP PMID:17360769; IDA PMID:24520934; IMP PMID:9620767 | involved in, IEA
- Msx1 (msh homeobox 1): acts upstream of or within, IMP (results in development of paraventricular thalamic nucleus) PMID:15188430; IMP PMID:15217086
- Arid1a (AT-rich interaction domain 1A): acts upstream of or within, IMP (results in development of future forebrain) PMID:23129809
- Kif3a (kinesin family member 3A): acts upstream of or within, IMP (occurs in forebrain) PMID:28291836; IMP (occurs in neural crest cell; occurs in neural crest) PMID:28291836; IMP (occurs in midbrain) PMID:28291836; IMP (occurs in surface ectodermal cell; occurs in surface ectoderm) PMID:28291836
- Arx (aristaless related homeobox): acts upstream of or within, IMP (results in development of forebrain) PMID:12379852
- Lrp2 (low density lipoprotein receptor-related protein 2): acts upstream of or within, IMP (results in development of telencephalon) PMID:15623804; IMP PMID:34463328
- Prkg1 (protein kinase, cGMP-dependent, type I): acts upstream of or within, IMP (results in development of cerebral cortex) PMID:16154207
- Twsg1 (twisted gastrulation BMP signaling modulator 1): acts upstream of or within, IGI with Bmp4 (results in development of telencephalon lateral wall) PMID:14681194; IMP (results in development of future forebrain) PMID:15013800
- Srf (serum response factor): acts upstream of or within, IMP PMID:20534669
- Gpr161 (G protein-coupled receptor 161): involved in, IMP PMID:30914320
- Shh (sonic hedgehog signaling molecule): acts upstream of or within, IGI with Ndst1 (results in development of forebrain) PMID:16020517
- Setd2 (SET domain containing 2): acts upstream of or within, IMP PMID:20133625
- Cckar (cholecystokinin A receptor): acts upstream of or within, IMP (results in development of olfactory lobe) PMID:15152034
- Neurog1 (neurogenin 1): involved in, IBA
- Fezf1 (Fez family zinc finger 1): acts upstream of or within, IMP (results in development of olfactory lobe) PMID:16540508
- Arhgap35 (Rho GTPase activating protein 35): acts upstream of or within, IMP (results in development of corpus callosum) PMID:11044403
- Otx2 (orthodenticle homeobox 2): acts upstream of or within, IMP (results in development of pineal gland) PMID:14625556; IGI with Otx1 (results in development of diencephalon) PMID:15201223; IMP (results in development of forebrain) PMID:15201223; IGI with Emx2 (results in development of cerebral cortex) PMID:15917450; 1 more
- Cdk5 (cyclin dependent kinase 5): acts upstream of or within, IMP PMID:17694053
- Mrtfa (myocardin related transcription factor A): acts upstream of or within, IGI with Mrtfb PMID:20534669
- Trp73 (transformation related protein 73): acts upstream of or within, IMP (results in development of cerebral cortex) PMID:15525772
- Drd2 (dopamine receptor D2): involved in, ISO; IEA
- Rac1 (Rac family small GTPase 1): involved in, IDA PMID:19007770
- Mrtfb (myocardin related transcription factor B): acts upstream of or within, IGI with Mrtfa PMID:20534669
- Itgam (integrin alpha M): involved in, IDA (occurs in hippocampal formation; occurs in microglial cell) PMID:18685038
- App (amyloid beta precursor protein): acts upstream of or within, IMP (results in development of hippocampus) PMID:10200318; IMP (results in development of corpus callosum) PMID:10200318; IGI with Aplp1, Aplp2 PMID:15385965; IMP (results in development of corpus callosum) PMID:8001115
- Neurog2 (neurogenin 2): acts upstream of or within, IMP (results in development of forebrain) PMID:15328020 | involved in, IBA
- Apaf1 (apoptotic peptidase activating factor 1): acts upstream of or within, IMP (results in development of forebrain) PMID:9216040
- Vax2 (ventral anterior homeobox 2): involved in, IMP PMID:21856776
- Frs2 (fibroblast growth factor receptor substrate 2): acts upstream of or within, IMP (results in development of cerebral cortex) PMID:16239343
- Gli3 (GLI-Kruppel family member GLI3): acts upstream of or within, IMP (results in development of cerebral cortex mantle layer) PMID:16168404; IMP (results in development of cerebral cortex marginal layer) PMID:16168404; IMP (results in development of cerebral cortex ventricular layer) PMID:16168404 | involved in, IEA
- Ctnnb1 (catenin beta 1): acts upstream of or within, IMP (results in development of telencephalon) PMID:15708565
- Htra2 (HtrA serine peptidase 2): acts upstream of or within, IMP (results in development of corpus striatum) PMID:15509788
- Nr2f2 (nuclear receptor subfamily 2, group F, member 2): acts upstream of or within, IDA (results in development of cerebral cortex marginal layer) PMID:15548577
- Kdm2b (lysine (K)-specific demethylase 2B): involved in, IMP PMID:21220025
- Chrd (chordin): acts upstream of or within, IMP (results in development of future forebrain) PMID:12397106 | involved in, IGI with Nog PMID:10688202; IGI with Nog PMID:12397106; IGI with Chrd PMID:12397106
- Dlc1 (deleted in liver cancer 1): acts upstream of or within, IMP (results in development of future forebrain) PMID:15710412
- Notch1 (notch 1): acts upstream of or within, IGI with Notch3 (results in development of corpus striatum) PMID:16120638; IMP (results in development of corpus striatum) PMID:16120638
- Ncor2 (nuclear receptor co-repressor 2): acts upstream of or within, IMP (results in development of forebrain) PMID:17928865
- Otx1 (orthodenticle homeobox 1): acts upstream of or within, IGI with Otx2 (results in development of diencephalon) PMID:15201224; IGI with Emx2 (results in development of thalamus) PMID:15917450
- Zic1 (zinc finger protein of the cerebellum 1): involved in, IGI with Zic3 PMID:17507568
- Nr2f1 (nuclear receptor subfamily 2, group F, member 1): acts upstream of or within, IDA (results in development of cerebral cortex) PMID:15548577
- Zic3 (zinc finger protein of the cerebellum 3): involved in, IGI with Zic1 PMID:17507568
- Ttbk2 (tau tubulin kinase 2): acts upstream of or within, IMP (occurs in embryo) PMID:23141541
- Dkk1 (dickkopf WNT signaling pathway inhibitor 1): acts upstream of or within, IGI with Gsc (results in development of telencephalon) PMID:17127040
- Fgfr3 (fibroblast growth factor receptor 3): acts upstream of or within, IMP (results in development of cerebral cortex) PMID:15708559 | involved in, IEA
- Ikzf1 (IKAROS family zinc finger 1): acts upstream of or within, IMP (results in development of future neurohypophysis) PMID:15841184; IMP (results in development of pituitary gland) PMID:16467156
- Gsc (goosecoid homeobox): acts upstream of or within, IGI with Dkk1 (results in development of telencephalon) PMID:17127040
- Ift88 (intraflagellar transport 88): acts upstream of or within, IMP (occurs in forebrain) PMID:28291836
- Aldh1a2 (aldehyde dehydrogenase family 1, subfamily A2): acts upstream of or within, IMP (results in development of future prosencephalon) PMID:16368932; IMP (results in development of prosencephalon) PMID:16368932
- Nog (noggin): involved in, IGI with Chrd PMID:10688202; IGI with Nog PMID:12397106; IGI with Chrd PMID:12397106
- Aplp1 (amyloid beta precursor like protein 1): acts upstream of or within, IGI with Aplp2, App (results in development of cerebral cortex) PMID:15385965
- Fezf2 (Fez family zinc finger 2): acts upstream of or within, IMP (results in development of cerebral cortex) PMID:15188439; IMP (results in development of cortical layer VI) PMID:16284245
- Nfib (nuclear factor I/B): acts upstream of or within, IMP (results in development of hippocampus) PMID:15632069
- Bmp4 (bone morphogenetic protein 4): acts upstream of or within, IGI with Twsg1 (results in development of telencephalon lateral wall) PMID:14681194; IMP PMID:9268572
- Top2b (topoisomerase (DNA) II beta): acts upstream of or within, IMP (results in development of cerebral cortex) PMID:12773624
- Ttc21b (tetratricopeptide repeat domain 21B): acts upstream of or within, IMP (occurs in surface ectodermal cell; occurs in surface ectoderm) PMID:28291836; IMP (occurs in neural crest cell; occurs in neural crest) PMID:28291836
- Psen2 (presenilin 2): acts upstream of or within, IGI with Psen1 PMID:15148382

Genes annotated directly: involved in, IEA (11):
Plxna1 Kdm1a Gli2 Nkx2-1 Gli1 Pafah1b1 Fgfr2 Neurog3 Hspa8 Sstr1 Fgfr1
